Organism: Sus scrofa
Source: miEAA, miRBase Seed family mature

microRNAs (1):
ssc-miR-9820-5p

microRNA set: AGGAGGA
